Disease: extraskeletal myxoid chondrosarcoma
Species: Caenorhabditis elegans
Database: Alliance of Genome Resources disease annotations
Description: A chondrosarcoma that is located in exclusively soft tissue and that is characterized by the presence of chondroblast-like cells in a myxoid stroma and a multinodular growth pattern.
Identifier: DOID:4549
Synonyms: EMC; extraosseous chondrosarcoma; myxoid extraosseous chondrosarcoma; TAF15-RELATED CONDITION
Parent terms: is a chondrosarcoma
Evidence codes: IEA electronic annotation

Associated genes (1):
- nhr-6 (Nuclear hormone receptor family member nhr-6): implicated via orthology, IEA based on NR4A3 (Hsa)
